microRNA set: Bloc1s1
Species: Mus musculus
Database: miEAA, NPInter mature

microRNAs (6):
mmu-miR-182-5p, mmu-miR-193a-3p, mmu-miR-193b-3p, mmu-miR-378a-3p, mmu-miR-384-3p, mmu-miR-486a-5p
